Narrow palate
Homo sapiens, DisGeNET, all sources

UMLS: C1398312
Class: Finding

Score 0.1 to 0.3 (40):
BRCA1, COL6A1, CPT2, CREBBP, CTSK, MEGF8, EP300, ERF, FBN1, FGFR3, FGFR2, GRIA3, HRAS, KCNQ1, OCRL, PTEN, RPS6KA3, SKI, SOX5, TBX2, TRPS1, TWIST1, WNT7A, HERC2, TECR,
MED12, RAB18, SETBP1, RARS2, TBC1D24, KIDINS220, ELMO2, ASXL3, ADAMTS10, TRAF7, SLC25A46, NEK9, CCBE1, ASXL1, KANSL1
